# CAGCACC

Organism: Mus musculus
Source: miEAA, miRBase Seed family mature

microRNAs (1):
mmu-miR-3065-3p
